Transcription factor: AHRR (aryl hydrocarbon receptor repressor)
Species: Homo sapiens
Database: ChEA3 tissue library, muscle
Content: genes co-expressed with the factor in samples of this tissue

Co-expressed genes (300):
CTD-2228K2.1, SFXN3, MYOF, MAP1A, TRAM2, VDR, MICAL1, PHETA2, SCN8A, CD151, ZNF668, ADAMTS2, PLIN3, PARVA, CHD3, ADAMTS7, FADS3, CDK2AP1, COL1A2, ECM1, MYO1C, NDST1, LOXL1, FRMD6, ANKRD13A,
CDC42EP1, ARF6, RIC8A, GLT8D1, ADAMTS14, IFFO1, TMEM43, CEP170B, RHOA, CHPF2, AXL, ITGB5, MRC2, STX2, TMEM248, UBE2Z, TGOLN2, B3GNT9, PRMT2, CYFIP1, PEA15, PNPLA3, TPD52L2, RGMB, RHBDF1,
CTTN, PPP1R18, CYTH3, FTSJ1, CSGALNACT2, MVP, FN1, MYO1B, NQO1, TOR1A, LMNA, ACVR1, SEPTIN11, SLC39A13, TUBB6, NIBAN2, CORO1C, ANO10, S100A4, GPR176, S100A16, FOXL1, EMP3, DCTD, COPG1,
RAB11FIP5, SEPTIN9, GPR153, EVC, ARHGEF2, EHD2, INF2, ATP10A, GAL3ST4, SYT11, AC108463.2, RCN3, PLCB3, GALNT5, OXCT2, C11orf24, CDC25B, CDC42EP2, TTC7A, PI4K2A, MYH9, SURF4, GNG12, SMIM3, RNH1,
RNF182, SH3GL1, SEC61A1, ATOSB, CHST3, STK38, ATP1B3, CLIC4, SHC1, DOK1, ELOVL1, SPARC, TMEM214, FCHSD1, NAB2, SLC35B2, CCIN, RAB7B, SNX18, ALG1, NEK6, LAMP1, ARL4D, RASA3, SH2B3,
CDC50A, GNAI2, MGAT1, C14orf132, THY1, SNX17, RP11-443P15.2, OSBPL3, PDLIM4, CLBA1, ADAMTSL1, KDELR2, FAM114A1, SLC2A10, ELF4, VAX2, PKD2, CAP1, PRDM8, BMP1, TRAM1, GRAMD2B, PDCD6, DSTNP1, SRPX2,
IGSF23, ACTN4, SLC17A9, DYNC1I2, AC093616.4, SPATS2L, PHLDA3, VANGL1, PLCD1, ABL1, PGD, SLC71A2, CCNY, SLC25A43, CASS4, TUBA1A, EIF2AK4, TBC1D10A, CSF1, TMED9, TNFRSF1A, MAN2B2, TSHZ3, SSH1, ARFIP2,
APMAP, CNN3, EFEMP2, DEGS1, CLMP, AP2M1, VKORC1, JAM3, SNX7, ITGB1, CNP, SHKBP1, COMT, SERPINB8, SEC24D, ARPC1B, TMX3, TBC1D2B, STX1A, MAN1B1, CAPN2, MMP17, CLPTM1L, LTBR, CALHM2,
MTHFD1L, CD99, COL6A1, RASA1, C1orf216, NAGK, CALU, TMEM50A, TCTA, CLIC1, SIRT7, SRXN1, TM9SF1, HHAT, G6PD, CERCAM, FRMD8, KLHL36, GMPPA, IMPDH1, NAGLU, CMTM6, TAGLN2, KIF3B, CD82,
PIGG, SYDE1, VGLL3, ACTR3, PPM1M, NCDN, RAB34, DNAJC5, ARFGAP3, SERINC2, PFKL, DNAJC14, ADGRE5, CAVIN1, RIPK1, PVR, FKBP9, RBP5, MYD88, APPL2, SLC35C1, HMGXB3, FYN, RP11-686D22.3, TFE3,
TULP3, ITPR3, LIMA1, LDLR, MGAT2, PIEZO1, DGKA, CNOT12, ACLY, ZYX, CUZD1, SYNJ2, TM9SF3, BAX, CAPN5, HEYL, TLCD1, RNF24, FUCA2, SPTLC1, ARPC4, XPO6, CDR2L, ZMAT3, WWTR1,
GSS, GNL1, ERGIC1, RRBP1, PRSS23, SH3BGRL3, NTN4, TRAF7, PLXNA1, TEKTIP1, LRP10, LGALS2, MXRA8, ERLIN1, STK10, CEP164, MARVELD1, CTSZ, SNAI2, SEC31A, CARS1, S100A5, ANTXR2, SLC66A3, CORO1B
